# mitotic G1 DNA damage checkpoint signaling

Organism: Saccharomyces cerevisiae S288C
Source: Gene Ontology annotations
Aspect: biological process
Evidence codes: IMP mutant phenotype

A signal transduction process that contributes to a mitotic cell cycle G1/S transition DNA damage checkpoint.

Genes annotated directly (6):
- BRE1 (E3 ubiquitin-protein ligase BRE1): involved in, IMP PMID:16166626; IMP PMID:16783014
- DDC1 (Ddc1p): involved in, IMP PMID:9311982
- CHL1 (DNA helicase): acts upstream of or within, IMP PMID:34493312
- DOT1 (histone methyltransferase DOT1): involved in, IMP PMID:16166626
- RAD9 (chromatin-binding protein RAD9): involved in, IMP PMID:16166626; IMP PMID:17721446
- RAD6 (E2 ubiquitin-conjugating protein RAD6): involved in, IMP PMID:15632126; IMP PMID:16166626

Identifier: GO:0031571
Synonyms: intracellular signal transduction involved in G1 DNA damage checkpoint; intracellular signal transduction involved in G1/S DNA damage checkpoint; intracellular signal transduction pathway involved in G1 DNA damage checkpoint; intracellular signal transduction pathway involved in G1/S DNA damage checkpoint; intracellular signaling cascade involved in G1 DNA damage checkpoint; intracellular signaling cascade involved in G1/S DNA damage checkpoint
Parent terms: is a mitotic DNA damage checkpoint signaling; is a mitotic G1/S transition checkpoint signaling
